Organism: Homo sapiens
Source: DisGeNET, all sources
Class: Disease or Syndrome

Score 0.3 or more (70):
- LRP5 (LDL receptor related protein 5)
- COL1A1 (collagen type I alpha 1 chain)
- VDR (vitamin D receptor)
- WNT1 (Wnt family member 1)
- COL1A2 (collagen type I alpha 2 chain)
- PTH (parathyroid hormone)
- TGFB1 (transforming growth factor beta 1)
- TNFSF11 (TNF superfamily member 11)
- CALCR (calcitonin receptor)
- CYP19A1 (cytochrome P450 family 19 subfamily A member 1)
- TNFRSF11B (TNF receptor superfamily member 11b)
- PDLIM4 (PDZ and LIM domain 4)
- GORAB (golgin, RAB6 interacting)
- ESR1 (estrogen receptor 1)
- ESR2 (estrogen receptor 2)
- IGF1 (insulin like growth factor 1)
- IL6 (interleukin 6)
- ANTXR2 (ANTXR cell adhesion molecule 2)
- AR (androgen receptor)
- KL (klotho)
- REN (renin)
- SOD2 (superoxide dismutase 2)
- POMC (proopiomelanocortin)
- GPC6 (glypican 6)
- CA2 (carbonic anhydrase 2)
- ANXA2 (annexin A2)
- GAPDH (glyceraldehyde-3-phosphate dehydrogenase)
- GPX1 (glutathione peroxidase 1)
- GSN (gelsolin)
- LTF (lactotransferrin)
- P4HB (prolyl 4-hydroxylase subunit beta)
- TPM4 (tropomyosin 4)
- ZDHHC13 (zDHHC palmitoyltransferase 13)
- ACTG1 (actin gamma 1)
- ADCY5 (adenylate cyclase 5)
- ATIC (5-aminoimidazole-4-carboxamide ribonucleotide formyltransferase/IMP cyclohydrolase)
- BGLAP (bone gamma-carboxyglutamate protein)
- CYP24A1 (cytochrome P450 family 24 subfamily A member 1)
- ENO1 (enolase 1)
- FGA (fibrinogen alpha chain)
- FGB (fibrinogen beta chain)
- GPD2 (glycerol-3-phosphate dehydrogenase 2)
- IDH2 (isocitrate dehydrogenase (NADP(+)) 2)
- IL6R (interleukin 6 receptor)
- LEP (leptin)
- PNP (purine nucleoside phosphorylase)
- OXCT1 (3-oxoacid CoA-transferase 1)
- PKM (pyruvate kinase M1/2)
- PLEK (pleckstrin)
- PSMA2 (proteasome 20S subunit alpha 2)
- PSMA5 (proteasome 20S subunit alpha 5)
- RSU1 (Ras suppressor protein 1)
- CLEC11A (C-type lectin domain containing 11A)
- TLN1 (talin 1)
- TPI1 (triosephosphate isomerase 1)
- U2AF1 (U2 small nuclear RNA auxiliary factor 1)
- VCL (vinculin)
- PIR (pirin)
- WDR1 (WD repeat domain 1)
- HDAC5 (histone deacetylase 5)
- TUBA1B (tubulin alpha 1b)
- CAP1 (cyclase associated actin cytoskeleton regulatory protein 1)
- CCT2 (chaperonin containing TCP1 subunit 2)
- PRDX3 (peroxiredoxin 3)
- PARK7 (Parkinsonism associated deglycase)
- MGLL (monoglyceride lipase)
- SIRT1 (sirtuin 1)
- DAAM2 (dishevelled associated activator of morphogenesis 2)
- PGLS (6-phosphogluconolactonase)
- RAB7B (RAB7B, member RAS oncogene family)

Score 0.1 to 0.3 (238):
GH1, IL1B, ACE, AGER, IRS2, BAX, BCL2, MAPK14, GHR, IGF2, CIITA, MYC, PCNA, IRAK3, BMP2, RUNX2, DSPP, ID4, IFNGR1, IRS1, PLS3, PTGER4, TNFRSF11A, DKK1, NOTCH2,
PPARG, CYP17A1, LRP6, SOX6, ALB, FSHR, HAMP, FOS, MMP1, MMP2, SLC34A1, SMS, SPARC, ZMPSTE24, FTCDNL1, AEBP1, ALDH7A1, CBS, FGFR1, GATA4, GLB1, GNAS, HFE, HSPG2, SMAD3,
MEN1, PRKAR1A, RAP1A, SMPD1, SOX9, SRY, TACR3, TERC, WRN, CHST3, PHGDH, FKBP10, XYLT2, WNT3A, HJV, SGMS2, SH3PXD2B, NR0B1, SLC25A4, APOE, ASAH1, ATP7A, ATP7B, BTF3P11, CALCA,
CAV1, COL7A1, CTNNB1, CTSK, CYB5A, CYP11A1, CYP11B1, CYP27A1, DKC1, DMD, DUSP6, ELN, ERCC6, MECOM, FGF8, NR5A1, G6PC1, SLC37A4, GALNS, GALT, GK, GNRH1, GNRHR, GPR35, GTF2I,
HBB, HLA-DQA1, HLA-DQB1, HPGD, HSD3B2, HSD17B4, IL12A, IL12RB1, IRF5, ANOS1, KCNJ8, KISS1, LAMA3, LAMB3, LAMC2, LETM1, LIFR, LIMK1, LMNA, MAP3K1, MMP14, MST1, MTHFR, TONSL, PARN,
PCCA, PCCB, PEX12, PLOD1, PLOD2, PMM2, POLD1, POLG, POR, POU2AF1, PRKACA, PRLR, PTHLH, PYCR1, RFC2, RPL11, SLCO2A1, SPIB, AKR1D1, SVIL, VAMP7, TAC3, TCF4, TERT, TNF,
BEST1, CLIP2, NSD2, NELFA, WT1, PDE8B, GPAA1, BANF1, FGF17, CCN6, BAZ1B, AIP, SLC7A7, USP8, CTDP1, TRIP11, NHERF1, HS6ST1, RECQL4, EIF2AK3, ADAMTS2, GTF2IRD1, TNFSF15, ABCC9, FBLN5,
AGPAT2, RAB31, PRDM5, TBC1D8, POLG2, RAB3GAP1, ZFPM2, TNPO3, NSMF, ZBTB20, B3GAT3, TINF2, BSCL2, TBL2, PSAT1, EFEMP2, RRM2B, PDE11A, SOST, MLXIPL, IFT52, NDUFAF1, PIGT, WWOX, RTEL1,
WRAP53, VPS53, NOP10, CHD7, NHP2, WDR11, IFT122, NGLY1, ADCY10, TMEM165, TWNK, WDR35, WDR19, DMRT3, SLC25A19, PROK2, CDH23, IFIH1, MMEL1, CDC73, USB1, ARMC5, POF1B, CTC1, HSD3B7,
SPRY4, ZNF469, KISS1R, IFT43, OSBPL1A, CANT1, B3GALT6, PROKR2, DOK6, CAVIN1, KRT18P57, RPS16P8, RNU4ATAC

Score below 0.1, mostly text-mined (790):
NFATC1, P2RX7, SPP1, WNT16, PTRH1, CASR, CNR2, GCG, PTH1R, COPD, FGF23, ADIPOQ, ALPP, ATHS, FDPS, GC, PIK3CA, PIK3CB, PIK3CD, PIK3CG, SLPI, CCL27, ATRNL1, PDLIM3, NAT10,
ASRGL1, MIR21, AKT1, CST3, FGF2, IL1RN, NFE2L2, MAPK1, SHBG, KLF10, VEGFA, VKORC1, MIR214, ACTB, AGT, BMP4, CDX2, CRP, DBP, GABPA, HSD11B1, IL1A, IL17A, MMP9, SERPINA1,
SFRP1, SP1, TRPV1, SEMA3A, POSTN, PLEKHO1, NLRP3, MIR29A, ACP5, ADRA1A, ADRA2B, ANGPT1, ANPEP, BMI1, BRS3, CLCN7, CSF1R, CYP1A1, CYP27B1, EDNRA, ELAVL2, EPHB2, ESRRA, PTK2B, GPR42,
NR3C1, HGF, HMOX1, HSD17B2, LCT, LEPR, LRP4, MMP13, NOS3, SERPINE1, MAPK3, PRL, BRD2, ST3GAL4, SSTR4, TM7SF2, TNFRSF1B, TTR, WNT5A, LPAR2, MSC, HDAC4, CXCR6, PPARGC1A, SETD2,
SIRT6, ACKR3, ACE2, LGR6, THSD7A, MIR148A, MIR155, MIR203A, MIR34A, MIR338, PERCC1, ADRB2, JAG1, AHSG, ALDH2, ALOX12, ALPL, AMH, ARSA, BMP7, CAT, CD38, PLK3, CSF1, CSF2,
CYP2B6, CYP3A4, DDOST, DPEP1, DPP4, EZH2, FES, FOXO1, GALNT3, KAT2A, GGCX, GLP1R, GPER1, GSR, GSTT1, HDAC1, HIF1A, NR4A1, FOXA1, HSD11B2, HSPB1, HSPB2, HSPD1, IDUA, IFNB1,
IGF1R, IL10, ITGA1, JUN, LRP1, LTA, SMAD2, MAS1, MMP3, MUC1, NELL1, DDR2, PON1, PPARA, MAPK8, PTN, PTPN11, MOK, RBP4, RNU1-4, RPS5, SALL1, SFRP4, SLC12A3, SOX4,
STAT1, TAFAZZIN, TGM2, TPH1, TRAF3, TRAF6, TRPS1, UGT2B17, CXCR4, FZD4, BHLHE40, SQSTM1, HSPB3, IL32, NOG, CLOCK, RAPGEF5, NAMPT, GDF11, GPNMB, CRTAP, KHDRBS1, HPSE, MALT1, MCF2L,
SATB2, SIRT3, MACF1, LPAR3, QPCT, ACAD8, IL17B, NOX4, IL20, ARHGEF3, SBDS, CXXC5, ATP6V1H, MEG3, ANKH, RETN, CA10, MEPE, SQOR, HIVEP3, TRPV4, FTO, EHMT1, THSD4, CCDC170,
MRGPRX3, MRGPRX4, GPR151, OXER1, ZNF384, METTL21C, LINC00311, GPRC6A, MRGPRX1, MALAT1, MIR139, MIR140, MIR142, MIR144, MIR146A, MIR182, MIR223, MIR23B, MIR27A, VN1R17P, GPR166P, MIR488, TRAP, COMMD3-BMI1, ABO,
ASIC2, ACHE, ACR, ADCY6, PLIN2, ADM, ADRA1D, AGRP, AHR, ALDH1A1, AKR1B1, ALOX15, AMD1, AMD1P2, AMFR, ANXA1, APEX1, FASLG, ABCC6, ATP12A, ATP4A, BACH1, BCHE, BDNF, BGN,
CEACAM1, BMP1, BMP3, BMPR1B, BRCA1, MRPL49, CA8, SLC25A20, CALM1, CASP1, CASP3, CAV3, RUNX1T1, RUNX3, CBFB, CCK, CD80, CD40, CD44, CDK1, CDH1, CDK9, CDR1, CHAD, AKR1C4,
CLC, CLCN5, CLU, CCR5, LTB4R, COL4A4, COL9A3, COL11A1, COMP, COMT, CPE, CPT1A, CREB1, CRHR1, CRK, CRX, CRY2, CSE1L, CSF3, CST5, CTH, CTNND1, CTSB, CTSZ, CX3CR1,
CYBB, CYP1B1, DBH, DDIT3, DECR1, DLX5, DNASE1L3, TSC22D3, SLC26A2, EGFR, EPHA2, STOM, ETFA, EXT1, F2R, F10, FABP4, FABP3, FANCC, FASN, FGF13, FOXO3, FLII, FLT3, FOSB,
MTOR, FRZB, FYN, GBP1, GDF2, MSTN, GFI1, GJA4, GLO1, GLS, GPLD1, GPR39, GRN, GSTM1, GSTM3, GSTP1, GTF2B, GTF2H1, HBM, UBE2K, HLA-A, HLA-B, HMGCR, HNRNPL, HP,
HPRT1, PRMT1, HSD17B1, HSP90AA1, ICAM1, IFIT2, IFIT1, IFNG, IFRD1, IGFBP5, IL3, IL6ST, CXCL8, IL15, INS, INSL3, IREB2, IRF2, ITGAV, ITGB1, ITGB2, JAK1, JAK2, JUNB, JUND,
KIT, LBP, LOX, SMAD1, SMAD4, SMAD5, SMAD6, SMAD7, SMAD9, MARK3, MBL2, MCM6, MECP2, MGP, MITF, MMP17, MST1R, MT1G, MT-ATP6, MTNR1B, MYOG, NDUFAB1, NFKB1, NFKB2, NFKBIA,
NNAT, GNE, NPY, SLC11A2, NTRK1, ROR2, NTS, OGN, OXA1L, PAEP, PAH, ENPP1, PFN1, ABCB1, PLG, PLXNA2, SEPTIN4, PPBP, PRKAA1, PRKAA2, PRKAB1, PRKCD, MAPK7, MAP2K7, PROP1,
LGMN, PYY, PTCH1, PTEN, PTMA, PTPRF, PTX3, RAN, RARG, RARRES2, KDM5A, RELA, RORA, RPGR, RPL29, RPL31, RPLP0, S100A4, S100A12, S100P, SAA1, SAA3P, ATXN1, CCL2, CCL11,
CCL20, CX3CL1, CXCL12, SELENOP, SET, SLC2A1, SLC7A1, SLC12A1, SLIT3, SMARCA1, SNCA, SOAT1, SOD1, SPI1, SPTBN1, SRC, SRM, STAT3, SULT2A1, SYN2, SYT1, TAC1, TAT, HNF1A, TCF7,
TCF7L2, TFRC, TGFB3, TGFBR1, THY1, TIMP1, TIMP2, TLR4, TNFRSF1A, TP53, TRIO, TTK, HIRA, TWIST1, TXNRD1, VCAM1, XIST, ZNF143, PRDM2, AIMP2, SEM1, HMGA2, NRIP1, H4C9, H4C1,
H4C4, H4C6, H4C12, H4C11, H4C3, H4C8, H4C2, H4C5, H4C13, H4C14, PIP5K1B, STK24, PDE5A, INPP4B, HDAC3, KAT2B, NR1I2, APLN, HAP1, ARTN, PCSK7, BMP15, GPR55, S1PR2, CER1,
GRAP2, GGPS1, ATG5, ATP6V1G1, BCAR1, TRAF4, TESMIN, KDM4A, PUM1, PIEZO1, ZBTB40, MAFB, DGCR2, ABI1, TSPAN5, LRPPRC, TOB1, ANGPTL7, SPRY1, AKR1A1, TUBB3, ATG7, MAB21L2, AHSA1, TRIM16,
CAMKK2, TNFSF13B, DLL3, ZNF266, STARD3, WWP1, DUSP14, CIT, WIF1, AKAP11, CILK1, SIRT2, KDM1A, KDM4B, SAMD4A, ZNF423, KDM6B, BICD2, DICER1, ANGPTL2, CLCF1, SEC14L2, SMUG1, NUP62, DCAF13,
RNF19A, WWTR1, DNM3, POLDIP2, FGF21, RNU1-1, NOX1, IL37, HPGDS, EIF3K, RABGEF1, OSTM1, SNX10, PKN3, PADI1, CXXC1, DELEC1, MBL3P, ADIPOR1, ANGPTL4, DCTN4, CRBN, PHF20, GOLM1, DCDC2,
SUFU, IL17D, TERF2IP, TMCO1, TET2, TUG1, RMND1, GPATCH1, RCBTB1, DRAM1, LGR4, PLXNA3, BMP2K, VPS35, DCAF6, USE1, SLC22A11, NKRF, MYDGF, METTL3, SMURF1, SALL4, DANCR, SEMA6A, MIER1,
ZNF410, PLEKHA1, CPAT1, GAS5, NOD2, STRA6, NSD1, GREM2, GORASP1, PDIA2, SMURF2, DEPTOR, TMEM135, WNK1, UBE2Z, WNK4, MLPH, BRCC3, KREMEN2, TIPE2, LRRK1, AGBL2, MAP9, WLS, DOCK5,
TET1, COASY, KDM7A, SETD7, WNT5B, KCNH6, NIPA2, VANGL1, KAT8, DOT1L, FNDC1, RSPO3, IL33, MGME1, DNER, PRDM6, MUC16, C1QTNF3, C1QTNF4, CTHRC1, H4C16, RXFP2, OSCAR, SLCO6A1, OR2AG1,
IL34, IGSF23, PDIK1L, GPBAR1, XXYLT1, VPS13B, TMEM64, SLC51A, FLCN, IL27, RICTOR, SLC41A1, NPNT, H19, SIGLEC15, RSPO1, ASB16-AS1, STING1, GOLGA6A, GSTK1, IFITM5, MIRLET7C, MIRLET7G, MIR100, MIR106B,
MIR10B, MIR122, MIR126, MIR137, MIR149, MIR152, MIR154, MIR16-2, MIR185, MIR187, MIR19B1, MIR200A, MIR221, MIR23A, MIR25, MIR26B, MIR30A, MIR30B, MIR320A, MIR34B, MIR96, MIR98, MARCHF11, MIR328, MIR339,
MIR342, MIR373, MIR375, H4C15, MIR451A, MIR485, MIR498, MIR503, MIR455, UCA1, NCF1, MIR539, MIR545, MIR542, MIR449B, MIR579, MIR590, MIR618, CCR2, PLIN4, HOTAIR, ZGLP1, MIR708, MIR885, MIR543,
MIR874, MIR889, MSC-AS1, CASC11, MIR1292, MIR1270, MIR1297, MIR2861, LINC01672, TMX2-CTNND1, MIR4516, ZBTB40-IT1, MIR8084, LOC102724560, LOC110013312

Disease: Osteoporosis
UMLS: C0029456
